ZNF81 (zinc finger protein 81)
Homo sapiens, ChEA3 tissue library, retina

Content: genes co-expressed with the factor in samples of this tissue

Co-expressed genes (300):
AC006116.20, SLX4IP, GPR34, RRM2P4, ZNF611, AADAC, UBL5P4, ATP6V0CP1, SMG1P7, SGSM1, RFFL, ERVV-1, VN1R34P, ZNF761, NBR2, CTD-2514C3.1, BEAN1, SMYD4, AC019084.7, ATP8B3, LINC00328-2P, ZNF566, RP11-485B17.10, SHPK, DUSP18,
MACROD2, IL12RB2, RAPGEF3, ZKSCAN5, ZC3H12B, FAM217B, VPS26BP1, KLRC1, SNX18P1Y, OR1L8, DUXAP9, RPL7P14, ZNF341, RP11-169K17.2, DUXAP5, RP11-159D12.5, SACK1E, HERC5, CGAS, PPM1J, RP13-492C18.2, RP11-428G5.7, ARL17A, ARRB1, ZNF440,
RPS6KA6, PA2G4P4, WWOX, CD163L1, KLF3P1, ZNF17, RP11-252A24.2, ADAM20P1, MAGEB10, BNIP3P37, CRIPTOP2, RP11-8L18.2, USP31, TMPRSS6, KCNJ16, EFCAB8, ZFP82, ZNF157, SLC25A38P1, ZNF587, GCNA, RP11-139E19.2, TEX38, ALG13, SRGAP1,
FNDC11, CTC-830E23.1, CTAGE15, RP11-290L7.5, PTGR3, TMEM40, NPIPB11, RP3-449O17.1, BP-2189O9.2, SOCS5P4, RBPMSLP, DDX11L16, SIRPB2, MAFF, F9, ICAM4, PHOX2B, BMS1P1, OR2D3, CRIPTO, RP11-18O15.1, CFL1P3, ZNF701, GK, ARGFXP2,
RP11-822E23.6, NFAT5, NF1P4, ZNF256, NFKBID, WDR59, ZNF28, FAM157A, RP11-353N4.5, PRR13P2, APOBEC3D, IL13, NF1P7, ADAT1, NDUFAF5, MTCO2P27, MRPS36P2, RPS2P44, ZNF8, ZNF345, FTLP6, CRLF3, MTND1P9, ZNF221, APOH,
USP9YP13, DMC1, TAS2R40, ZNF621, ZNF74, ASS1P12, PES1P2, RP11-46I8.1, CDHR2, PARD6B, TAF1, CD40, DNAJB7, RP11-241F15.3, SLC7A9, AP000347.2, ACSM4, CIMAP2, CCDC144CP, SLC5A12, RP11-345E19.2, OR1H1P, IQCH, TUBGCP5, RPS2P45,
SRRM1P3, SPATA31G1, SNX29P2, ZNF320, USP29, RP11-390M11.1, RP11-178C3.6, AC004019.10, CAMKMT, GAL3ST1, RP5-979D14.1, FNDC7, BNIP3P4, TCP11X1, DEFB129, THUMPD3P1, MAP1LC3P, A1CF, CTD-2126E3.5, TRPV5, FGD6, AC107081.1, ZNF548, NF1P6, SLC28A1,
FCRL4, FOLH1, PAPLN, RP11-328C8.2, OR1J1, RP4-673D20.3, AC073072.1, PTPN7, UBL5P2, SPDYE22P, TANGO6, RP1-144C9.2, RP11-284B18.3, FTH1P25, TNFSF14, IGHVII-20-3, AC002543.2, AC007899.3, DNAJA1P6, LARP1P1, PLEKHG7, CIROZ, CXCL2, OR51H1, SPINK8,
MTND4P33, ODCP, POTEB3, MTCO2P17, AKAP17BP, RP11-1217F2.19, RP4-801G22.3, RP4-614C10.3, FAM209B, ZFYVE26, BEND2, GPR139, OR6M1, MCM8, MTCO2P8, MTCO3P5, MTND3P7, COX5BP3, VN1R87P, MTND4P17, OR4B2P, RP11-69H7.2, LY6G6C, RP11-548K12.2, ARHGEF5,
RP11-548K12.1, RAD51AP1P1, MTND4LP2, KRTAP19-4, NPC1L1, MTND1P35, ZNF235, IL2RB, RP11-17M15.2, RP11-43F13.1, PDLIM1P2, LUZP4P1, IZUMO3, RSL24D1P2, RP11-266L9.1, MTCYBP3, MTND4LP10, FAM182B, RP11-667M19.5, MTCO2P1, RP11-304C12.4, OR10Q2P, OR5AM1P, CLCN1, SEMG2,
CTD-2651B20.4, RP11-777B9.1, TRPC6P1, MTND4LP3, RP11-344N17.15, CTD-2160D9.1, OR7E106P, MTCO2P24, RP11-331O9.2, IL17A, RP11-864N7.1, HSPA8P13, AC113618.2, RP11-696N14.3, RP11-146P2.1, MAGEA9B, CCR5, LRRC53, IQCF5, NF1P10, AWAT1, RP1-92C4.1, RP13-210D15.8, IGKV2D-30, HSPD1P3,
CABYRP1, MTND2P9, MTATP6P13, RNGTTP1, IGKV1D-37, IGHV3OR15-7, CTB-95D12.1, CASP1P2, MTND2P22, IGLV2-11, IGHV1-12, MTND6P10, OR2B11, AC007204.3, CLEC6A, SPATA31D3, TNFSF8, MMP20, HIGD1AP13, SOCS7, TRBV14, RP11-722G7.1, VIL1, FAM9B, SPIN2A
